microRNA set: Golgi membrane (GO:0000139)
Species: Rattus norvegicus
Database: miEAA, GO Annotations indirect mature

microRNAs (6):
- rno-miR-17-5p
- rno-miR-212-3p
- rno-miR-124-3p
- rno-miR-132-3p
- rno-miR-1-3p
- rno-miR-29a-3p
